Organism: Homo sapiens
Source: miEAA, miRTarBase mature

microRNAs (1):
hsa-miR-92a-3p

microRNA set: CCDC57
